Abnormal prosody
Homo sapiens, Human Phenotype Ontology gene annotations

Prosody refers to the patterns of rhythm, stress, and intonation in spoken language. Abnormal prosody refers to abnormalities in the patterns of rhythm, stress, or intonation of speech or vocalization that can be heard by the observer. In general, this refers to overt and clear deviations in patterns from culturally accepted norms but many also include differences noted in comparison to the usual patterns of the individual (a quiet person suddenly becomes loud or vice versa).

Identifier: HP:0031434
Parent terms: is a Abnormal speech pattern
Child terms with annotated genes: Abnormal Intonation (72)

Genes with this phenotype in their diseases (15):
- MT-TW (mitochondrially encoded tRNA tryptophan): Mitochondrial DNA-associated Leigh syndrome (ORPHA:255210, occasional)
- MT-ATP6 (mitochondrially encoded ATP synthase 6): Mitochondrial DNA-associated Leigh syndrome (ORPHA:255210, occasional)
- MT-ND1 (mitochondrially encoded NADH dehydrogenase 1): Mitochondrial DNA-associated Leigh syndrome (ORPHA:255210, occasional)
- MT-ND6 (mitochondrially encoded NADH dehydrogenase 6): Mitochondrial DNA-associated Leigh syndrome (ORPHA:255210, occasional)
- MAPT (microtubule associated protein tau): Progressive supranuclear palsy-pure akinesia with gait freezing syndrome (ORPHA:240094, frequent); Progressive supranuclear palsy-progressive non-fluent aphasia syndrome (ORPHA:240112, frequent)
- SRPX2 (sushi repeat containing protein X-linked 2): Rolandic epilepsy-speech dyspraxia syndrome (ORPHA:163721, occasional)
- MT-ND5 (mitochondrially encoded NADH dehydrogenase 5): Mitochondrial DNA-associated Leigh syndrome (ORPHA:255210, occasional)
- GRIN2A (glutamate ionotropic receptor NMDA type subunit 2A): Rolandic epilepsy-speech dyspraxia syndrome (ORPHA:163721, occasional)
- MT-TV (mitochondrially encoded tRNA valine): Mitochondrial DNA-associated Leigh syndrome (ORPHA:255210, occasional)
- FOXP2 (forkhead box P2): Isolated childhood apraxia of speech (ORPHA:209908, frequent)
- MT-TK (mitochondrially encoded tRNA lysine): Mitochondrial DNA-associated Leigh syndrome (ORPHA:255210, occasional)
- MT-ND3 (mitochondrially encoded NADH dehydrogenase 3): Mitochondrial DNA-associated Leigh syndrome (ORPHA:255210, occasional)
- MT-ND4 (mitochondrially encoded NADH dehydrogenase 4): Mitochondrial DNA-associated Leigh syndrome (ORPHA:255210, occasional)
- MT-ND2 (mitochondrially encoded NADH dehydrogenase 2): Mitochondrial DNA-associated Leigh syndrome (ORPHA:255210, occasional)
- MT-TL1 (mitochondrially encoded tRNA leucine 1 (UUA/G)): Mitochondrial DNA-associated Leigh syndrome (ORPHA:255210, occasional)

Further genes annotated to more specific terms (70):
AR, TRMT10A, NIPBL, ADAMTSL2, ZMPSTE24, GRB10, TRPS1, WRN, FAM111A, P4HB, MFN2, BLM, HDAC8, SEMA5A, FBXO7, NBAS, GLI2, ITPA, HSPG2, SMC1A, C1S, TTN, PPP1R15B, MTX2, SNCA,
CFL2, MYH7, MED12, MDM2, SYT2, IGF1R, SELENON, SERPINH1, BRD4, SRCAP, ORC4, POC1A, SEC24D, MAU2, RBBP8, XRCC4, CTNND2, CHRNB1, PCNT, FMR1, STAT5B, ARID1B, TRIM37, MORC2, GBA1,
GHR, ERCC4, VPS35, GIGYF2, CWF19L1, BSCL2, C1R, RAD21, CYP19A1, EZH2, SMARCAL1, SMC3, POLD1, RIN2, LMNA, NSD1, EIF4G1, DNAJC13, LRRK2, SUZ12
